microRNA set: GO0043654 recognition of apoptotic cell
Species: Homo sapiens
Database: miEAA, miRWalk GO mature

microRNAs (9):
hsa-miR-1260b, hsa-miR-185-5p, hsa-miR-223-3p, hsa-miR-324-5p, hsa-miR-484, hsa-miR-615-3p, hsa-miR-877-3p, hsa-miR-92a-3p, hsa-miR-96-5p
